# MP_INCREASED_OSTEOCLAST_CELL_NUMBER

Organism: Mus musculus
Source: MSigDB 2026.2.Mm, Mammalian Phenotype Ontology

greater than average number of the specialized phagocytic cells associated with the absorption and removal of the mineralized matrix of bone tissue

Members (72):
Lif, Nfe2, Rab33b, Ebf1, Hspg2, Ighm, Inpp5d, Cyp19a1, Gata1, Sgpl1, Tmem178, Wdr1, Fgfr3, Iapp, Tob2, Farp2, Id1, Wrn, Itln1, Ciita, Sfrp4, Gnptab, Sh3bp2, Akr1a1, Ctsk,
Notch2, Hfe, Ncor2, Tcf7, Ggt1, Bbln, Ibsp, Thrb, Il6st, Cartpt, Fam210a, Irak3, Zfp467, Itgb3, Tcirg1, Gulp1, Ccl2, Cldn18, Cnot3, Vcp, Mitf, Notch3, Fosl2, Sqstm1, Mtnr1a,
Dkk2, P2rx7, Clec2d, Clcn7, Esr1, Trpv5, Inpp4b, Lifr, Dpp3, Irs1, Ppard, Tnfrsf11a, Postn, Tnfrsf11b, Stat1, Egr1, Spp1, Gpr55, Fblim1, Nlrp3, Idh2, Lrrk1

Exact source: MP:0004984
